microRNA set: negative regulation of G1/S transition of mitotic cell cycle (GO:2000134)
Species: Homo sapiens
Database: miEAA, GO Annotations indirect mature

microRNAs (893):
hsa-let-7a-3p, hsa-let-7a-5p, hsa-let-7b-3p, hsa-let-7b-5p, hsa-let-7c-5p, hsa-let-7d-5p, hsa-let-7e-5p, hsa-let-7f-1-3p, hsa-let-7f-5p, hsa-let-7g-3p, hsa-let-7g-5p, hsa-let-7i-5p, hsa-miR-1-3p, hsa-miR-1-5p, hsa-miR-100-5p, hsa-miR-101-3p, hsa-miR-103a-3p, hsa-miR-105-5p, hsa-miR-106a-3p, hsa-miR-106a-5p, hsa-miR-106b-3p, hsa-miR-106b-5p, hsa-miR-107, hsa-miR-10a-5p, hsa-miR-10b-5p,
hsa-miR-1178-5p, hsa-miR-1179, hsa-miR-1182, hsa-miR-1183, hsa-miR-1193, hsa-miR-1197, hsa-miR-1207-3p, hsa-miR-1207-5p, hsa-miR-122-5p, hsa-miR-1226-3p, hsa-miR-1228-3p, hsa-miR-1229-3p, hsa-miR-1233-3p, hsa-miR-1233-5p, hsa-miR-1237-5p, hsa-miR-124-3p, hsa-miR-124-5p, hsa-miR-1248, hsa-miR-1249-5p, hsa-miR-1250-3p, hsa-miR-1252-3p, hsa-miR-1253, hsa-miR-1258, hsa-miR-125a-5p, hsa-miR-125b-2-3p,
hsa-miR-125b-5p, hsa-miR-1260a, hsa-miR-1260b, hsa-miR-1262, hsa-miR-1267, hsa-miR-1270, hsa-miR-1273h-5p, hsa-miR-1277-5p, hsa-miR-128-3p, hsa-miR-1281, hsa-miR-1283, hsa-miR-1284, hsa-miR-1287-5p, hsa-miR-1288-3p, hsa-miR-129-1-3p, hsa-miR-129-2-3p, hsa-miR-129-5p, hsa-miR-1293, hsa-miR-1296-5p, hsa-miR-1297, hsa-miR-1303, hsa-miR-1304-3p, hsa-miR-1304-5p, hsa-miR-1307-3p, hsa-miR-130a-3p,
hsa-miR-130a-5p, hsa-miR-130b-3p, hsa-miR-130b-5p, hsa-miR-132-3p, hsa-miR-1321, hsa-miR-1323, hsa-miR-133a-3p, hsa-miR-1343-3p, hsa-miR-1343-5p, hsa-miR-135a-5p, hsa-miR-135b-5p, hsa-miR-137-3p, hsa-miR-139-3p, hsa-miR-140-3p, hsa-miR-141-3p, hsa-miR-142-3p, hsa-miR-142-5p, hsa-miR-143-5p, hsa-miR-144-3p, hsa-miR-145-5p, hsa-miR-146a-5p, hsa-miR-146b-3p, hsa-miR-146b-5p, hsa-miR-147a, hsa-miR-148a-3p,
hsa-miR-148b-3p, hsa-miR-149-3p, hsa-miR-149-5p, hsa-miR-150-5p, hsa-miR-152-3p, hsa-miR-153-3p, hsa-miR-1537-5p, hsa-miR-155-3p, hsa-miR-155-5p, hsa-miR-15a-5p, hsa-miR-15b-3p, hsa-miR-15b-5p, hsa-miR-16-5p, hsa-miR-17-3p, hsa-miR-17-5p, hsa-miR-181a-5p, hsa-miR-181b-5p, hsa-miR-181c-5p, hsa-miR-182-5p, hsa-miR-1825, hsa-miR-1827, hsa-miR-185-5p, hsa-miR-186-3p, hsa-miR-186-5p, hsa-miR-188-3p,
hsa-miR-18a-3p, hsa-miR-18a-5p, hsa-miR-1908-5p, hsa-miR-1909-3p, hsa-miR-190a-3p, hsa-miR-190b-5p, hsa-miR-1910-3p, hsa-miR-1911-3p, hsa-miR-1913, hsa-miR-192-5p, hsa-miR-193a-3p, hsa-miR-193b-3p, hsa-miR-194-3p, hsa-miR-195-5p, hsa-miR-196a-5p, hsa-miR-196b-5p, hsa-miR-197-3p, hsa-miR-1972, hsa-miR-198, hsa-miR-19a-3p, hsa-miR-19b-3p, hsa-miR-200a-3p, hsa-miR-200a-5p, hsa-miR-200b-3p, hsa-miR-200c-3p,
hsa-miR-200c-5p, hsa-miR-202-3p, hsa-miR-203a-5p, hsa-miR-203b-3p, hsa-miR-205-5p, hsa-miR-206, hsa-miR-208a-3p, hsa-miR-208b-3p, hsa-miR-20a-3p, hsa-miR-20a-5p, hsa-miR-20b-5p, hsa-miR-21-3p, hsa-miR-21-5p, hsa-miR-210-3p, hsa-miR-2113, hsa-miR-2115-5p, hsa-miR-212-3p, hsa-miR-212-5p, hsa-miR-214-3p, hsa-miR-214-5p, hsa-miR-215-5p, hsa-miR-216a-3p, hsa-miR-216a-5p, hsa-miR-216b-3p, hsa-miR-217-5p,
hsa-miR-218-2-3p, hsa-miR-218-5p, hsa-miR-219a-2-3p, hsa-miR-219b-3p, hsa-miR-22-3p, hsa-miR-221-3p, hsa-miR-222-3p, hsa-miR-223-5p, hsa-miR-2277-3p, hsa-miR-2355-5p, hsa-miR-2392, hsa-miR-23a-3p, hsa-miR-23b-3p, hsa-miR-23c, hsa-miR-24-3p, hsa-miR-2467-3p, hsa-miR-25-3p, hsa-miR-2682-5p, hsa-miR-26a-1-3p, hsa-miR-26a-2-3p, hsa-miR-26a-5p, hsa-miR-26b-5p, hsa-miR-27a-3p, hsa-miR-27b-3p, hsa-miR-28-5p,
hsa-miR-298, hsa-miR-299-5p, hsa-miR-29a-3p, hsa-miR-29a-5p, hsa-miR-29b-3p, hsa-miR-29c-3p, hsa-miR-300, hsa-miR-301a-3p, hsa-miR-301a-5p, hsa-miR-301b-3p, hsa-miR-302a-3p, hsa-miR-302b-3p, hsa-miR-302c-3p, hsa-miR-302d-3p, hsa-miR-302e, hsa-miR-3065-5p, hsa-miR-30b-3p, hsa-miR-30b-5p, hsa-miR-31-3p, hsa-miR-3120-3p, hsa-miR-3121-3p, hsa-miR-3122, hsa-miR-3127-5p, hsa-miR-3133, hsa-miR-3135b,
hsa-miR-3139, hsa-miR-3144-3p, hsa-miR-3150a-3p, hsa-miR-3150b-3p, hsa-miR-3152-3p, hsa-miR-3156-3p, hsa-miR-3160-3p, hsa-miR-3163, hsa-miR-3169, hsa-miR-3170, hsa-miR-3173-3p, hsa-miR-3173-5p, hsa-miR-3175, hsa-miR-3180, hsa-miR-3180-3p, hsa-miR-3190-5p, hsa-miR-3196, hsa-miR-32-5p, hsa-miR-3201, hsa-miR-3202, hsa-miR-320a-3p, hsa-miR-323a-5p, hsa-miR-324-3p, hsa-miR-328-5p, hsa-miR-335-5p,
hsa-miR-338-3p, hsa-miR-342-3p, hsa-miR-342-5p, hsa-miR-345-5p, hsa-miR-346, hsa-miR-34a-3p, hsa-miR-34a-5p, hsa-miR-34b-3p, hsa-miR-34b-5p, hsa-miR-3529-3p, hsa-miR-3606-3p, hsa-miR-3606-5p, hsa-miR-3609, hsa-miR-3611, hsa-miR-3612, hsa-miR-3613-3p, hsa-miR-3614-5p, hsa-miR-3616-3p, hsa-miR-3617-5p, hsa-miR-3622a-3p, hsa-miR-3622b-3p, hsa-miR-363-3p, hsa-miR-3646, hsa-miR-3652, hsa-miR-3655,
hsa-miR-3658, hsa-miR-3659, hsa-miR-365a-3p, hsa-miR-365b-3p, hsa-miR-3662, hsa-miR-3663-3p, hsa-miR-3665, hsa-miR-3666, hsa-miR-3667-3p, hsa-miR-3668, hsa-miR-367-3p, hsa-miR-367-5p, hsa-miR-3671, hsa-miR-3672, hsa-miR-3681-3p, hsa-miR-3689a-3p, hsa-miR-3689b-3p, hsa-miR-3689c, hsa-miR-3689d, hsa-miR-370-3p, hsa-miR-370-5p, hsa-miR-3714, hsa-miR-371a-5p, hsa-miR-371b-5p, hsa-miR-372-3p,
hsa-miR-372-5p, hsa-miR-373-3p, hsa-miR-373-5p, hsa-miR-374b-3p, hsa-miR-374c-5p, hsa-miR-375-3p, hsa-miR-376a-2-5p, hsa-miR-376a-5p, hsa-miR-377-3p, hsa-miR-377-5p, hsa-miR-381-3p, hsa-miR-382-3p, hsa-miR-382-5p, hsa-miR-384, hsa-miR-3909, hsa-miR-3910, hsa-miR-3913-5p, hsa-miR-3919, hsa-miR-3926, hsa-miR-3927-3p, hsa-miR-3928-3p, hsa-miR-3929, hsa-miR-3934-3p, hsa-miR-3937, hsa-miR-3942-3p,
hsa-miR-3942-5p, hsa-miR-3973, hsa-miR-423-3p, hsa-miR-423-5p, hsa-miR-424-5p, hsa-miR-425-5p, hsa-miR-4254, hsa-miR-4255, hsa-miR-4257, hsa-miR-4260, hsa-miR-4261, hsa-miR-4265, hsa-miR-4267, hsa-miR-4268, hsa-miR-4270, hsa-miR-4272, hsa-miR-4281, hsa-miR-4282, hsa-miR-4284, hsa-miR-4289, hsa-miR-429, hsa-miR-4290, hsa-miR-4291, hsa-miR-4294, hsa-miR-4295,
hsa-miR-4296, hsa-miR-4301, hsa-miR-4306, hsa-miR-4310, hsa-miR-4318, hsa-miR-4322, hsa-miR-4325, hsa-miR-4328, hsa-miR-4329, hsa-miR-4418, hsa-miR-4423-5p, hsa-miR-4426, hsa-miR-4427, hsa-miR-4430, hsa-miR-4431, hsa-miR-4433a-3p, hsa-miR-4434, hsa-miR-4436a, hsa-miR-4436b-3p, hsa-miR-4441, hsa-miR-4446-5p, hsa-miR-4455, hsa-miR-4457, hsa-miR-4458, hsa-miR-4465,
hsa-miR-4478, hsa-miR-4483, hsa-miR-4485-5p, hsa-miR-4487, hsa-miR-4488, hsa-miR-4493, hsa-miR-4496, hsa-miR-449b-3p, hsa-miR-449c-5p, hsa-miR-4500, hsa-miR-4504, hsa-miR-4505, hsa-miR-450a-1-3p, hsa-miR-450a-2-3p, hsa-miR-450b-3p, hsa-miR-4516, hsa-miR-4524a-5p, hsa-miR-4524b-5p, hsa-miR-4527, hsa-miR-4528, hsa-miR-4530, hsa-miR-4531, hsa-miR-4533, hsa-miR-4537, hsa-miR-454-3p,
hsa-miR-454-5p, hsa-miR-455-3p, hsa-miR-4632-5p, hsa-miR-4633-3p, hsa-miR-4635, hsa-miR-4638-3p, hsa-miR-4638-5p, hsa-miR-4640-3p, hsa-miR-4643, hsa-miR-4644, hsa-miR-4645-5p, hsa-miR-4647, hsa-miR-4648, hsa-miR-4649-3p, hsa-miR-4650-3p, hsa-miR-4650-5p, hsa-miR-4653-3p, hsa-miR-4654, hsa-miR-4658, hsa-miR-4659a-3p, hsa-miR-4659b-3p, hsa-miR-4662b, hsa-miR-4666a-3p, hsa-miR-4668-3p, hsa-miR-4668-5p,
hsa-miR-4671-3p, hsa-miR-4673, hsa-miR-4680-3p, hsa-miR-4681, hsa-miR-4682, hsa-miR-4689, hsa-miR-4690-3p, hsa-miR-4691-5p, hsa-miR-4693-3p, hsa-miR-4693-5p, hsa-miR-4695-3p, hsa-miR-4696, hsa-miR-4697-5p, hsa-miR-4700-3p, hsa-miR-4701-3p, hsa-miR-4703-5p, hsa-miR-4707-3p, hsa-miR-4709-5p, hsa-miR-4716-3p, hsa-miR-4717-3p, hsa-miR-4717-5p, hsa-miR-4718, hsa-miR-4719, hsa-miR-4721, hsa-miR-4722-5p,
hsa-miR-4723-5p, hsa-miR-4724-5p, hsa-miR-4728-3p, hsa-miR-4728-5p, hsa-miR-4731-5p, hsa-miR-4732-5p, hsa-miR-4733-5p, hsa-miR-4736, hsa-miR-4739, hsa-miR-4743-3p, hsa-miR-4747-5p, hsa-miR-4753-5p, hsa-miR-4755-5p, hsa-miR-4756-5p, hsa-miR-4757-5p, hsa-miR-4761-3p, hsa-miR-4763-3p, hsa-miR-4768-3p, hsa-miR-4769-5p, hsa-miR-4772-3p, hsa-miR-4773, hsa-miR-4778-3p, hsa-miR-4778-5p, hsa-miR-4779, hsa-miR-4784,
hsa-miR-4786-5p, hsa-miR-4789-5p, hsa-miR-4791, hsa-miR-4793-5p, hsa-miR-4797-5p, hsa-miR-483-5p, hsa-miR-484, hsa-miR-485-5p, hsa-miR-486-3p, hsa-miR-486-5p, hsa-miR-492, hsa-miR-493-5p, hsa-miR-494-3p, hsa-miR-494-5p, hsa-miR-495-3p, hsa-miR-497-5p, hsa-miR-4999-5p, hsa-miR-499a-5p, hsa-miR-5000-3p, hsa-miR-5006-3p, hsa-miR-5008-5p, hsa-miR-5009-3p, hsa-miR-5010-3p, hsa-miR-5011-5p, hsa-miR-503-3p,
hsa-miR-503-5p, hsa-miR-504-3p, hsa-miR-504-5p, hsa-miR-505-5p, hsa-miR-506-3p, hsa-miR-506-5p, hsa-miR-508-5p, hsa-miR-5088-3p, hsa-miR-5089-5p, hsa-miR-509-3-5p, hsa-miR-509-5p, hsa-miR-5100, hsa-miR-511-3p, hsa-miR-512-5p, hsa-miR-513a-3p, hsa-miR-513b-3p, hsa-miR-513b-5p, hsa-miR-513c-3p, hsa-miR-515-3p, hsa-miR-5186, hsa-miR-5187-3p, hsa-miR-518a-5p, hsa-miR-518c-3p, hsa-miR-5192, hsa-miR-5196-5p,
hsa-miR-5197-3p, hsa-miR-5197-5p, hsa-miR-519a-3p, hsa-miR-519b-3p, hsa-miR-519c-3p, hsa-miR-519d-3p, hsa-miR-519e-3p, hsa-miR-520a-3p, hsa-miR-520b-3p, hsa-miR-520c-3p, hsa-miR-520d-3p, hsa-miR-520d-5p, hsa-miR-520e-3p, hsa-miR-520g-3p, hsa-miR-520h, hsa-miR-524-5p, hsa-miR-526b-3p, hsa-miR-526b-5p, hsa-miR-542-3p, hsa-miR-543, hsa-miR-544b, hsa-miR-545-3p, hsa-miR-548a-5p, hsa-miR-548aa, hsa-miR-548ab,
hsa-miR-548ac, hsa-miR-548ad-5p, hsa-miR-548ae-3p, hsa-miR-548ae-5p, hsa-miR-548ah-3p, hsa-miR-548ah-5p, hsa-miR-548aj-3p, hsa-miR-548ak, hsa-miR-548am-3p, hsa-miR-548am-5p, hsa-miR-548ap-3p, hsa-miR-548ap-5p, hsa-miR-548aq-3p, hsa-miR-548aq-5p, hsa-miR-548ar-5p, hsa-miR-548as-3p, hsa-miR-548as-5p, hsa-miR-548at-5p, hsa-miR-548au-5p, hsa-miR-548av-3p, hsa-miR-548ay-5p, hsa-miR-548az-5p, hsa-miR-548b-3p, hsa-miR-548b-5p, hsa-miR-548bb-3p,
hsa-miR-548bb-5p, hsa-miR-548c-3p, hsa-miR-548c-5p, hsa-miR-548d-3p, hsa-miR-548d-5p, hsa-miR-548e-3p, hsa-miR-548e-5p, hsa-miR-548h-3p, hsa-miR-548h-5p, hsa-miR-548i, hsa-miR-548j-3p, hsa-miR-548j-5p, hsa-miR-548m, hsa-miR-548n, hsa-miR-548o-3p, hsa-miR-548o-5p, hsa-miR-548s, hsa-miR-548t-3p, hsa-miR-548t-5p, hsa-miR-548w, hsa-miR-548x-3p, hsa-miR-548y, hsa-miR-548z, hsa-miR-555, hsa-miR-5571-3p,
hsa-miR-5571-5p, hsa-miR-5572, hsa-miR-558, hsa-miR-5580-3p, hsa-miR-5584-5p, hsa-miR-5586-3p, hsa-miR-559, hsa-miR-561-3p, hsa-miR-567, hsa-miR-5680, hsa-miR-5681a, hsa-miR-5685, hsa-miR-5688, hsa-miR-5692a, hsa-miR-5693, hsa-miR-5697, hsa-miR-5698, hsa-miR-570-3p, hsa-miR-5703, hsa-miR-572, hsa-miR-574-5p, hsa-miR-576-5p, hsa-miR-577, hsa-miR-578, hsa-miR-5787,
hsa-miR-580-3p, hsa-miR-581, hsa-miR-582-5p, hsa-miR-583, hsa-miR-584-5p, hsa-miR-589-3p, hsa-miR-590-3p, hsa-miR-590-5p, hsa-miR-602, hsa-miR-603, hsa-miR-605-3p, hsa-miR-605-5p, hsa-miR-6069, hsa-miR-607, hsa-miR-6074, hsa-miR-6076, hsa-miR-6077, hsa-miR-6079, hsa-miR-6080, hsa-miR-6083, hsa-miR-6086, hsa-miR-6089, hsa-miR-6124, hsa-miR-6126, hsa-miR-613,
hsa-miR-615-5p, hsa-miR-616-5p, hsa-miR-619-3p, hsa-miR-619-5p, hsa-miR-620, hsa-miR-624-3p, hsa-miR-627-3p, hsa-miR-627-5p, hsa-miR-634, hsa-miR-637, hsa-miR-638, hsa-miR-639, hsa-miR-641, hsa-miR-642a-3p, hsa-miR-642b-3p, hsa-miR-643, hsa-miR-645, hsa-miR-646, hsa-miR-6499-3p, hsa-miR-650, hsa-miR-6500-5p, hsa-miR-6501-3p, hsa-miR-6501-5p, hsa-miR-6503-5p, hsa-miR-6505-5p,
hsa-miR-6506-5p, hsa-miR-6507-3p, hsa-miR-6508-3p, hsa-miR-6511a-5p, hsa-miR-6512-3p, hsa-miR-6512-5p, hsa-miR-6513-5p, hsa-miR-6514-3p, hsa-miR-6516-5p, hsa-miR-652-5p, hsa-miR-654-3p, hsa-miR-655-3p, hsa-miR-657, hsa-miR-661, hsa-miR-663a, hsa-miR-664a-3p, hsa-miR-665, hsa-miR-671-5p, hsa-miR-6720-5p, hsa-miR-6721-5p, hsa-miR-6722-3p, hsa-miR-6722-5p, hsa-miR-6728-5p, hsa-miR-6729-3p, hsa-miR-6731-3p,
hsa-miR-6732-5p, hsa-miR-6735-5p, hsa-miR-6736-5p, hsa-miR-6737-5p, hsa-miR-6740-5p, hsa-miR-6741-3p, hsa-miR-6742-3p, hsa-miR-6744-3p, hsa-miR-6746-5p, hsa-miR-6749-3p, hsa-miR-6749-5p, hsa-miR-675-3p, hsa-miR-675-5p, hsa-miR-6752-3p, hsa-miR-6752-5p, hsa-miR-6753-3p, hsa-miR-6753-5p, hsa-miR-6754-5p, hsa-miR-6759-5p, hsa-miR-6761-5p, hsa-miR-6763-5p, hsa-miR-6765-3p, hsa-miR-6765-5p, hsa-miR-6768-3p, hsa-miR-6768-5p,
hsa-miR-6770-5p, hsa-miR-6771-5p, hsa-miR-6776-5p, hsa-miR-6778-3p, hsa-miR-6778-5p, hsa-miR-6779-5p, hsa-miR-6780a-5p, hsa-miR-6780b-3p, hsa-miR-6783-3p, hsa-miR-6785-5p, hsa-miR-6787-5p, hsa-miR-6790-5p, hsa-miR-6792-3p, hsa-miR-6792-5p, hsa-miR-6794-5p, hsa-miR-6795-3p, hsa-miR-6795-5p, hsa-miR-6796-5p, hsa-miR-6797-3p, hsa-miR-6797-5p, hsa-miR-6798-3p, hsa-miR-6798-5p, hsa-miR-6799-3p, hsa-miR-6799-5p, hsa-miR-6801-5p,
hsa-miR-6802-5p, hsa-miR-6803-3p, hsa-miR-6804-3p, hsa-miR-6805-5p, hsa-miR-6806-5p, hsa-miR-6807-3p, hsa-miR-6808-5p, hsa-miR-6811-3p, hsa-miR-6812-3p, hsa-miR-6812-5p, hsa-miR-6813-3p, hsa-miR-6815-3p, hsa-miR-6815-5p, hsa-miR-6816-5p, hsa-miR-6818-3p, hsa-miR-6818-5p, hsa-miR-6819-5p, hsa-miR-6825-5p, hsa-miR-6826-3p, hsa-miR-6826-5p, hsa-miR-6827-5p, hsa-miR-6828-3p, hsa-miR-6831-5p, hsa-miR-6832-5p, hsa-miR-6838-3p,
hsa-miR-6838-5p, hsa-miR-6840-3p, hsa-miR-6841-5p, hsa-miR-6842-3p, hsa-miR-6842-5p, hsa-miR-6847-5p, hsa-miR-6849-3p, hsa-miR-6851-5p, hsa-miR-6852-3p, hsa-miR-6852-5p, hsa-miR-6854-5p, hsa-miR-6855-5p, hsa-miR-6858-5p, hsa-miR-6861-5p, hsa-miR-6864-3p, hsa-miR-6864-5p, hsa-miR-6865-5p, hsa-miR-6867-5p, hsa-miR-6869-5p, hsa-miR-6870-5p, hsa-miR-6873-5p, hsa-miR-6874-5p, hsa-miR-6875-3p, hsa-miR-6878-3p, hsa-miR-6879-5p,
hsa-miR-6880-5p, hsa-miR-6881-3p, hsa-miR-6882-3p, hsa-miR-6882-5p, hsa-miR-6883-3p, hsa-miR-6883-5p, hsa-miR-6884-5p, hsa-miR-6885-5p, hsa-miR-6886-3p, hsa-miR-6887-3p, hsa-miR-6887-5p, hsa-miR-6888-3p, hsa-miR-6890-3p, hsa-miR-6891-5p, hsa-miR-6893-3p, hsa-miR-6893-5p, hsa-miR-7-1-3p, hsa-miR-7-2-3p, hsa-miR-7-5p, hsa-miR-708-3p, hsa-miR-708-5p, hsa-miR-7106-3p, hsa-miR-7106-5p, hsa-miR-7107-3p, hsa-miR-7109-5p,
hsa-miR-7110-5p, hsa-miR-7111-5p, hsa-miR-7150, hsa-miR-7151-3p, hsa-miR-7151-5p, hsa-miR-7153-5p, hsa-miR-7157-5p, hsa-miR-7160-5p, hsa-miR-7162-3p, hsa-miR-718, hsa-miR-744-3p, hsa-miR-758-3p, hsa-miR-758-5p, hsa-miR-759, hsa-miR-765, hsa-miR-766-3p, hsa-miR-767-3p, hsa-miR-769-3p, hsa-miR-7704, hsa-miR-7843-5p, hsa-miR-7848-3p, hsa-miR-7849-3p, hsa-miR-7853-5p, hsa-miR-7856-5p, hsa-miR-7974,
hsa-miR-7975, hsa-miR-7976, hsa-miR-7977, hsa-miR-8055, hsa-miR-8057, hsa-miR-8068, hsa-miR-8069, hsa-miR-8075, hsa-miR-8077, hsa-miR-8078, hsa-miR-8485, hsa-miR-873-3p, hsa-miR-873-5p, hsa-miR-874-3p, hsa-miR-875-5p, hsa-miR-877-3p, hsa-miR-887-3p, hsa-miR-887-5p, hsa-miR-889-5p, hsa-miR-890, hsa-miR-891b, hsa-miR-892a, hsa-miR-892b, hsa-miR-892c-5p, hsa-miR-9-3p,
hsa-miR-9-5p, hsa-miR-921, hsa-miR-924, hsa-miR-92a-1-5p, hsa-miR-92a-3p, hsa-miR-92b-3p, hsa-miR-93-5p, hsa-miR-938, hsa-miR-939-3p, hsa-miR-939-5p, hsa-miR-940, hsa-miR-942-5p, hsa-miR-95-3p, hsa-miR-95-5p, hsa-miR-96-5p, hsa-miR-98-3p, hsa-miR-98-5p, hsa-miR-99a-5p
